Organism: Homo sapiens
Source: Enrichr library Reactome 2022
Set type: genes taking part in a curated pathway
Resource: https://reactome.org/download-data

Genes (126):
ABCC9, AHCYL1, AKAP9, ASPH, ATP1A2, ATP1A3, ATP1A4, ATP1B1, ATP1B2, ATP1B3, ATP2A1, ATP2A2, ATP2A3, ATP2B1, ATP2B3, ATP2B4, CACNA1C, CACNA2D2, CACNB1, CACNB2, CACNG4, CACNG6, CACNG7, CACNG8, CALM1,
CAMK2A, CAMK2B, CAMK2D, CAMK2G, CES1, CLIC2, CORIN, DMPK, FGF11, FGF12, FGF13, FGF14, FKBP1B, FXYD1, FXYD2, FXYD3, FXYD4, FXYD6-FXYD2, FXYD7, GATA4, HIPK1, HIPK2, ITPR1, ITPR2, ITPR3,
KAT2B, KCNA5, KCND1, KCND2, KCND3, KCNE1, KCNE2, KCNE3, KCNE4, KCNE5, KCNH2, KCNIP1, KCNIP2, KCNIP3, KCNIP4, KCNJ11, KCNJ12, KCNJ14, KCNJ2, KCNJ4, KCNK1, KCNK10, KCNK12, KCNK13, KCNK15,
KCNK16, KCNK17, KCNK18, KCNK2, KCNK3, KCNK4, KCNK5, KCNK6, KCNK7, KCNK9, KCNQ1, MMP12, NANOS1, NKX2-5, NPPA, NPPC, NPR1, NPRL2, ORAI1, ORAI2, PLN, PRKCA, RANGRF, RYR1, RYR2,
RYR3, SCN10A, SCN11A, SCN1A, SCN1B, SCN2A, SCN2B, SCN3A, SCN3B, SCN4A, SCN4B, SCN5A, SCN7A, SCN8A, SCN9A, SLC8A1, SLC8A2, SLC8A3, SLN, SRI, STIM1, TBX5, TNNI3, TRDN, TRPC1,
WWTR1

Gene set: Cardiac Conduction R-HSA-5576891
